histone H3T3 kinase activity
Macaca mulatta, Gene Ontology annotations

Catalysis of the reaction: histone H3-threonine (position 3) + ATP = histone H3-phosphothreonine (position 3) + ADP. This reaction is the addition of a phosphate group to the threonine residue at position 3 of histone H3.

Identifier: GO:0072354
Synonyms: histone H3-T3 kinase activity; histone kinase activity (H3-T3 specific); histone threonine kinase activity (H3-T3 specific); histone-threonine kinase activity (H3-T3 specific)
Parent terms: is a protein serine/threonine kinase activity; is a histone H3 kinase activity
Aspect: molecular function
Evidence codes: IBA biological aspect of ancestor; IEA electronic annotation

Genes annotated directly (2):
- HASPIN (histone H3 associated protein kinase): enables, IBA; IEA
- VRK1 (VRK serine/threonine kinase 1): enables, IEA
